Neuroectodermal Tumor, Primitive
Homo sapiens, DisGeNET, all sources

UMLS: C0206663
Class: Neoplastic Process

Score 0.3 or more (8):
PTCH1, SMO, EWSR1, HES1, NOTCH2, PMS2, PON1, HEY1

Score 0.1 to 0.3 (3):
IFNG CD99 TP53

Score below 0.1, mostly text-mined (173):
CCK FLI1 MYC MYCN FLII CDKN2A CHGA MGMT EGFR IGF1 NGFR ABCB1 SMARCB1 CDK4 CTNNB1 ENO2 GFAP NGF NPY PDGFRA PIK3CA PIK3CB PIK3CD PIK3CG SMS
STK11 SYP VHL VIM ZIC1 SCG2 CHP1 TBC1D9 SGSM3 BCOR RHOV ABO ABR ALB ANXA2 APC ASCL1 ASMT ASPH ATRX CCND1 BCL2 BDNF BRCA2 BRS3
CAPS CASP3 CD6 CD38 CDH2 CDK2 CDK6 CDK9 CDKN2C CHGB COL1A2 CUX1 DCC DMBT1 E2F1 EEF1B2P2 ELK3 EPHB1 ERG F3 FGFR4 FOXO1 FLT3 FLT3LG MTOR
GCGR GH1 GIPR GCLC GRM1 HCLS1 HCRT NRG1 HMMR TLX1 HRAS IGF1R IL1B IL2RB INSM1 KDR KIT KRAS KRT19 STMN1 LIF MAP2 MCF2 MDK MELTF
MNAT1 MRC1 ABCC1 NEUROD2 NEUROG1 NF1 NTRK1 OPRK1 PAWR PCSK2 SERPINF1 POMC MAP2K1 PTEN PTGS2 PVT1 REN S100A4 SFRP1 SHH SLC6A2 SNAI2 SOX10 SPARC SRC
SSR1 SSR2 SST SSTR2 TCF3 TIMP1 TNFRSF1B TPM3 UCHL1 UGCG VEGFA VIP XRCC5 ZBTB16 SMARCA5 KHSRP ABCC3 BTRC CLDN10 CLDN6 INA DCLK1 HDAC9 HDAC5 TUBB3
NDRG1 PSIP1 RASSF1 CHEK2 DICER1 AMACR SIGLEC7 HPGDS BHLHE22 DNAJC15 NOSIP NT5C3A PINX1 MARCKSL1 STK33 WLS CD276 PHF5A SLCO6A1 ADGRF3 GSTK1 HOTAIR H3C9P
